GO term: multivesicular body, internal vesicle
Species: Bos taurus
Database: Gene Ontology annotations
Description: A membrane-bounded vesicle wholly contained within a multivesicular body.
Identifier: GO:0097487
Parent terms: is a endosomal intralumenal vesicle; part of multivesicular body
Child terms with annotated genes: multivesicular body, internal vesicle lumen (1)
Aspect: cellular component
Evidence codes: IEA electronic annotation; ISS sequence or structural similarity

Genes annotated directly (6):
- LAPTM4B (lysosomal protein transmembrane 4 beta): located in, ISS
- BLOC1S6 (biogenesis of lysosomal organelles complex 1 subunit 6): is active in, IEA
- PMEL (premelanosome protein): located in, IEA; ISS
- CD63 (CD63 molecule): located in, ISS
- APOE (apolipoprotein E): located in, IEA; ISS
- LRRK2 (leucine rich repeat kinase 2): located in, IEA

Further genes annotated to more specific terms (1):
- EGFR (epidermal growth factor receptor)
